Organism: Homo sapiens
Source: GenCC gene-disease validity submissions

Genes (1):
- RYR1 (ryanodine receptor 1): strong (autosomal dominant, Genomics England PanelApp); strong (autosomal recessive, Genomics England PanelApp); strong (autosomal dominant, Labcorp Genetics (formerly Invitae)) PMID:11709545 PMID:12467748; strong (autosomal recessive, Labcorp Genetics (formerly Invitae)) PMID:12937085 PMID:20301467; 1 more

Disease: central core myopathy
Identifier: MONDO:0007294
